Organism: Xenopus laevis
Source: Gene Ontology annotations
Aspect: biological process
Evidence codes: ISS sequence or structural similarity

Genes annotated directly (1):
- foxb1.S (forkhead box B1 S homeolog): acts upstream of or within, ISS

GO term: inferior colliculus development
The process whose specific outcome is the progression of the inferior colliculus over time, from its formation to the mature structure. The inferior colliculus (IC) (Latin, lower hill) is the principal midbrain nucleus of the auditory pathway and receives input from several more peripheral brainstem nuclei in the auditory pathway, as well as inputs from the auditory cortex. The inferior colliculus has three subdivisions: the central nucleus (CIC), a dorsal cortex (DCIC) by which it is surrounded, and an external cortex (ICX) which is located laterally.
Identifier: GO:0061379
Parent terms: is a animal gross anatomical part developmental process; part of corpora quadrigemina development
